Organism: Macaca mulatta
Source: Gene Ontology annotations
Aspect: molecular function
Evidence codes: IBA biological aspect of ancestor; IEA electronic annotation

Genes annotated directly (1):
- TRMO: enables, IBA; IEA

GO term: tRNA (L-threonylcarbamoyladenosine(37)-C2) methyltransferase activity
Catalysis of the reaction: S-adenosyl-L-methionine + tRNA containing N6-threonylcarbamoyladenosine at position 37 = S-adenosyl-L-homocysteine + tRNA containing N6-methylthreonylcarbamoyladenosine at position 37.
Identifier: GO:0089715
Synonyms: tRNA (L-threonylcarbamoyladenosine(37)-C(2)) methyltransferase activity; tRNA (L-threonylcarbamoyladenosine37-C2-) methyltransferase activity; tRNA m6t6A37 methyltransferase activity
Parent terms: is a tRNA (adenine) methyltransferase activity
